# Thin Ascending Limb cell, Kidney

Organism: Mus musculus
Source: CellMarker 2.0
Tissue: Kidney
Condition: normal

Marker genes (10):
- Arc (activity regulated cytoskeletal-associated protein): experiment (PMID 30826016)
- Calcrl (calcitonin receptor-like): experiment (PMID 30826016)
- Cdkn1c (cyclin dependent kinase inhibitor 1C): experiment (PMID 30826016)
- Clcnka (chloride channel, voltage-sensitive Ka): experiment (PMID 30826016)
- Dram1 (DNA-damage regulated autophagy modulator 1): experiment (PMID 30826016)
- Mir24-2 (microRNA 24-2): experiment (PMID 30826016)
- Nek6 (NIMA (never in mitosis gene a)-related expressed kinase 6): experiment (PMID 30826016)
- Nrgn (neurogranin): experiment (PMID 30826016)
- Pcsk9 (proprotein convertase subtilisin/kexin type 9): experiment (PMID 30826016)
- Rnf182 (ring finger protein 182): experiment (PMID 30826016)

Papers: Representation and relative abundance of cell-type selective markers in whole-kidney RNA-Seq data. Kidney international 2019 (PMID 30826016)
